Organism: Caenorhabditis elegans
Source: WormBase anatomy annotations

Genes expressed here (6):
- hcp-3 (Histone H3-like centromeric protein hcp-3): uncertain, WBPaper00005281
- ceh-43 (Homeobox domain-containing protein;Homeobox protein ceh-43): WBPaper00040986 | enriched, WBPaper00061340
- elt-6 (Transcription factor elt-6): WBPaper00004833
- nhr-2 (Nuclear hormone receptor family member nhr-2): uncertain, WBPaper00002779
- ten-1 (EGF-like domain-containing protein;Teneurin-1;Tox-GHH domain-containing protein): WBPaper00025239
- egl-18 (Putative transcription factor egl-18): WBPaper00004833 | enriched, WBPaper00061340

Genes expressed here: WBPaper00040986 (5):
C25D7.10, ceh-41, F21D5.9, myrf-2, zip-8

Genes expressed here: enriched, WBPaper00061340 (298):
ZC21.10, knl-2, htz-1, C48D5.3, K02A11.2, mat-3, fbxb-100, Y53H1A.2, rsef-1, dars-2, mdf-2, M02D8.3, sld-5, spe-58, F53H2.3, pdr-1, D1086.3, F18H3.1, B0511.11, hlh-14, mob-4, cdt-1, ceh-31, F23B12.4, T02C1.2,
cdk-1, F40G9.14, F42A6.6, F33H2.6, F45D11.5, cdc-25.2, hil-7, fbxb-74, F37C12.10, tag-65, sti-1, phm-2, C08F1.10, W04A8.6, plk-1, ape-1, H14E04.2, F32E10.9, W09H1.4, kbp-1, T16A1.10, ebp-2, F56A8.4, egli-1, sas-5,
knl-1, ced-5, mlst-8, pinn-1, W03G11.4, maa-1, pssy-1, Y75B8A.18, T09B9.1, Y38C1AA.1, fbxc-28, R07B1.6, rnp-2, tbb-4, fbxb-75, hpo-9, Y45F3A.9, wapl-1, toe-2, fbxb-71, orc-5, Y11D7A.3, C06E1.9, C03B1.7, pop-1,
ZK1098.11, pigq-1, F40F11.3, Y69H2.7, rtcb-1, vab-3, coh-1, T10F2.2, fbxc-29, irld-61, unc-83, H03G16.5, F52B11.2, aspm-1, hum-7, Y43E12A.3, unc-86, ekl-6, asp-4, pqn-63, W02D7.5, ddr-2, C10A4.1, Y106G6E.4, F14B8.6,
sox-2, C34F6.9, F18A12.2, cki-1, reps-1, Y71F9AL.6, cdk-8, yju-2, fbxc-19, hlh-2, ces-2, hmg-1.2, skr-19, rnh-1.0, Y34D9A.7, mib-1, B0198.3, atg-4.1, unc-129, lips-10, his-48, pqbp-1.2, ZK512.1, hlh-34, F33H2.2,
pptr-2, Y50D4C.5, Y75B8A.8, npr-16, tpxl-1, R07B1.5, C09H10.5, F38A5.2, R11E3.2, usip-1, F32E10.5, trip-4, mcm-4, nosr-1, bah-1, H04M03.3, E01G4.5, F46E10.2, F40G9.15, air-2, ZK1290.5, bed-2, his-34, W02D9.2, Y17G7B.21,
W04A8.4, arch-1, fbxb-42, wrn-1, ceh-30, Y92H12BL.1, cnd-1, C06E7.4, D2096.5, fis-2, F52B5.7, skr-21, cyk-4, elt-4, npp-26, C52E4.7, Y17G9B.11, F26F4.8, tat-3, cyp-13A2, Y50E8A.5, otub-1, F33H2.3, tag-322, rba-1,
cdk-7, Y60A3A.16, set-3, C08B11.9, srh-217, gmn-1, T28A8.6, dma-1, flh-3, ndc-80, C17E4.10, R13A5.11, pros-1, ZK930.6, eif-2alpha, F35D2.3, piki-1, Y113G7B.28, csp-3, fbxb-66, lips-17, rfc-2, K04G7.1, F59B2.8, atg-16.2,
ung-1, Y106G6D.5, fbxc-47, C03A7.2, cutl-9, fbxb-37, mab-20, F55A11.4, dpt-1, blos-9, pis-1, C49C3.7, F40G9.6, pole-2, cutl-29, F59E12.1, T28B8.1, del-4, hmg-1.1, gtf-2H4, Y71F9AL.7, dpl-1, F15D3.9, asfl-1, kbp-5,
daf-16, Y54G2A.36, moc-1, cdl-1, H43I07.1, R74.7, Y37E3.30, F10E7.1, air-1, rbbp-5, rotr-1, F17E5.2, mix-1, ZK354.3, W05H12.2, F54D5.5, fbxb-98, his-24, pph-4.1, ZK938.11, T10E9.1, Y45G5AM.7, bmk-1, swsn-2.2, C43D7.8,
Y57A10B.6, nlp-57, T05F1.4, ubh-1, fbxb-43, mog-5, F13H8.8, trmt-6, T01G5.7, C44F1.1, Y48G8AL.15, klp-19, msp-78, fbxb-70, ugt-50, Y38F1A.8, agt-1, pyr-1, Y94H6A.3, asm-2, C24H12.2, hmg-6, T04H1.5, skr-20, metl-9,
ttr-18, W10D9.1, clec-266, C24H12.1, acr-16, hil-2, T05G5.4, cav-1, F53A2.9, sri-67, plp-2, mxl-1, Y106G6H.6, ZK909.6, F08F8.10, dnj-23, Y59A8B.24, ppm-1.D, tbc-14, F01D4.5, rsa-2, inft-2, fbxb-10

Structure: ABplpaaapa
embryonic cell
Identifier: WBbt:0006093
Parent terms: is a embryonic cell
